Organism: Homo sapiens
Source: Enrichr library PFOCR Pathways 2023
Set type: genes read from a pathway figure of a published paper
Resource: https://pfocr.wikipathways.org/

Genes (9):
CD14, JUN, LTA, TLR1, TLR2, TLR4, TLR5, TLR6, TLR9

Gene list: PMC2721377 F1
Study: PMC2721377
